BTG2 (Homo sapiens): relations recorded in MSigDB transcription factor motif sets

BTG2 has its expression controlled by ESR1; ESRRA; FOXO4; GATA4; GATA6; LEF1; REPIN1.